Organism: Homo sapiens
Source: Enrichr library Orphanet Augmented 2021
Set type: genes associated with a disease
Resource: http://www.orphadata.org/

Genes (100):
- ADAM9 (ADAM metallopeptidase domain 9)
- AJUBA (ajuba LIM protein)
- AMOTL2 (angiomotin like 2)
- ANTXR1 (ANTXR cell adhesion molecule 1)
- ARSJ (arylsulfatase family member J)
- BCAR3 (BCAR3 adaptor protein, NSP family member)
- BMP1 (bone morphogenetic protein 1)
- CALU (calumenin)
- CAV1 (caveolin 1)
- CAVIN1 (caveolae associated protein 1)
- CCN1 (cellular communication network factor 1)
- CCN2 (cellular communication network factor 2)
- CCND1 (cyclin D1)
- CD151 (CD151 molecule (Raph blood group))
- CD276 (CD276 molecule)
- CHST3 (carbohydrate sulfotransferase 3)
- CKAP4 (cytoskeleton associated protein 4)
- CNN3 (calponin 3)
- CNOT12 (CCR4-NOT transcription complex subunit 12)
- COL12A1 (collagen type XII alpha 1 chain)
- COL4A1 (collagen type IV alpha 1 chain)
- COL4A2 (collagen type IV alpha 2 chain)
- COL5A2 (collagen type V alpha 2 chain)
- CRIM1 (cysteine rich transmembrane BMP regulator 1)
- DAG1 (dystroglycan 1)
- DCBLD2 (discoidin, CUB and LCCL domain containing 2)
- DKK1 (dickkopf Wnt signaling pathway inhibitor 1)
- DOCK1 (dedicator of cytokinesis 1)
- EGFR (epidermal growth factor receptor)
- EPHA2 (EPH receptor A2)
- ERRFI1 (ERBB receptor feedback inhibitor 1)
- EVA1A (eva-1 homolog A, regulator of programmed cell death)
- EXT1 (exostosin glycosyltransferase 1)
- EXT2 (exostosin glycosyltransferase 2)
- FAM114A1 (family with sequence similarity 114 member A1)
- FBLIM1 (filamin binding LIM protein 1)
- FKBP10 (FKBP prolyl isomerase 10)
- FKBP9 (FKBP prolyl isomerase 9)
- FN1 (fibronectin 1)
- FRMD6 (FERM domain containing 6)
- FSTL1 (follistatin like 1)
- GNG12 (G protein subunit gamma 12)
- GPC1 (glypican 1)
- GPR176 (G protein-coupled receptor 176)
- GPR39 (G protein-coupled receptor 39)
- GPX8 (glutathione peroxidase 8 (putative))
- HDLBP (high density lipoprotein binding protein)
- IGFBP6 (insulin like growth factor binding protein 6)
- ITGA3 (integrin subunit alpha 3)
- ITGAV (integrin subunit alpha V)
- ITGB1 (integrin subunit beta 1)
- ITGB5 (integrin subunit beta 5)
- KDELR2 (KDEL endoplasmic reticulum protein retention receptor 2)
- KDELR3 (KDEL endoplasmic reticulum protein retention receptor 3)
- KIRREL1 (kirre like nephrin family adhesion molecule 1)
- LAMB1 (laminin subunit beta 1)
- LAMB2 (laminin subunit beta 2)
- LAMC1 (laminin subunit gamma 1)
- LOX (lysyl oxidase)
- LOXL2 (lysyl oxidase like 2)
- LRIG3 (leucine rich repeats and immunoglobulin like domains 3)
- MATN3 (matrilin 3)
- MET (MET proto-oncogene, receptor tyrosine kinase)
- MFAP2 (microfibril associated protein 2)
- MYO1B (myosin IB)
- NECTIN3 (nectin cell adhesion molecule 3)
- NIBAN2 (niban apoptosis regulator 2)
- NTN4 (netrin 4)
- OSMR (oncostatin M receptor)
- P4HA2 (prolyl 4-hydroxylase subunit alpha 2)
- PALLD (palladin, cytoskeletal associated protein)
- PARVA (parvin alpha)
- PLOD1 (procollagen-lysine,2-oxoglutarate 5-dioxygenase 1)
- PLOD2 (procollagen-lysine,2-oxoglutarate 5-dioxygenase 2)
- PLS3 (plastin 3)
- PPIC (peptidylprolyl isomerase C)
- PTPN21 (protein tyrosine phosphatase non-receptor type 21)
- PVR (PVR cell adhesion molecule)
- RAI14 (retinoic acid induced 14)
- RCN1 (reticulocalbin 1)
- RHBDF1 (rhomboid 5 homolog 1)
- RND3 (Rho family GTPase 3)
- S100A16 (S100 calcium binding protein A16)
- SEPTIN10 (septin 10)
- SERPINH1 (serpin family H member 1)
- SH3BP4 (SH3 domain binding protein 4)
- SHC1 (SHC adaptor protein 1)
- SMARCA1 (SNF2 related chromatin remodeling ATPase 1)
- SNAI2 (snail family transcriptional repressor 2)
- SNX7 (sorting nexin 7)
- SRPX (sushi repeat containing protein X-linked)
- SRPX2 (sushi repeat containing protein X-linked 2)
- SYDE1 (synapse defective Rho GTPase activating protein 1)
- TEAD1 (TEA domain transcription factor 1)
- TNFAIP1 (TNF alpha induced protein 1)
- TNFRSF12A (TNF receptor superfamily member 12A)
- TPBG (trophoblast glycoprotein)
- TRAM2 (translocation associated membrane protein 2)
- VEGFC (vascular endothelial growth factor C)
- YAP1 (Yes1 associated transcriptional regulator)

Set: Multiple osteochondromas ORPHA:321
